# dol-P-Man:Man(6)GlcNAc(2)-PP-Dol alpha-1,2-mannosyltransferase activity

Organism: Gallus gallus
Source: Gene Ontology annotations
Aspect: molecular function
Evidence codes: IEA electronic annotation

Catalysis of the reaction: an alpha-D-Man-(1->2)-alpha-D-Man-(1->2)-alpha-D-Man-(1->3)-[alpha-D-Man-(1->3)-alpha-D-Man-(1->6)]-beta-D-Man-(1->4)-beta-D-GlcNAc-(1->4)-alpha-D-GlcNAc-diphospho-di-trans,poly-cis-dolichol + a di-trans,poly-cis-dolichyl beta-D-mannosyl phosphate = an alpha-D-Man-(1->2)-alpha-D-Man-(1->2)-alpha-D-Man-(1->3)-[alpha-D-Man-(1->2)-alpha-D-Man-(1->3)-alpha-D-Man-(1->6)]-beta-D-Man-(1->4)-beta-D-GlcNAc-(1->4)-alpha-D-GlcNAc-diphospho-di-trans,poly-cis-dolichol + a di-trans,poly-cis-dolichyl phosphate + H+.

Genes annotated directly (1):
- ALG9 (ALG9, alpha-1,2-mannosyltransferase): enables, IEA

Identifier: GO:0052926
Parent terms: is a alpha-1,2-mannosyltransferase activity; is a GlcNAc(2)-PP-Dol mannosyltransferase activity
